# TOM complex

Organism: Canis lupus familiaris
Source: Gene Ontology annotations
Aspect: cellular component
Evidence codes: IBA biological aspect of ancestor; IEA electronic annotation

A large mitochondrial outer membrane translocase complex that mediates transport of proteins into mitochondrial compartments. TOM transports beta-barrel precursors across the outer membrane and the sorting and assembly machinery (SAM complex) inserts them into the target membrane.

Genes annotated directly (1):
- TOMM6 (translocase of outer mitochondrial membrane 6): is active in, IEA | part of, IBA

Identifier: GO:0140596
Synonyms: translocase of the outer mitochondrial membrane
Parent terms: is a mitochondrial outer membrane translocase complex
